GO term: nucleoside:sodium symporter activity
Species: Canis lupus familiaris
Database: Gene Ontology annotations
Description: Enables the transfer of a solute or solutes from one side of a membrane to the other according to the reaction: nucleoside(out) + Na+(out) = nucleoside(in) + Na+(in).
Identifier: GO:0005415
Parent terms: is a nucleoside transmembrane transporter activity; is a solute:sodium symporter activity
Child terms with annotated genes: pyrimidine- and adenosine-specific:sodium symporter activity (4)
Aspect: molecular function
Evidence codes: IEA electronic annotation

Genes annotated directly (3):
- A0A8I3MH62: enables, IEA
- A0A8I3MH80: enables, IEA
- SLC28A3 (solute carrier family 28 member 3): enables, IEA

Further genes annotated to more specific terms (1):
- SLC29A1 (solute carrier family 29 member 1)
